Hypospadias 1, X-Linked
Rattus norvegicus, Rat Genome Database disease ontology annotations

Identifier: DOID:9000779
Synonyms: Hysp1
Parent terms: is a X-linked monogenic disease; is a hypospadias
Evidence codes: ISO sequence orthology

Genes annotated directly (2):
- Ar (androgen receptor): ISO from CTD; ISO from OMIM; ISO from ClinVar PMID:17970778
- Hsd3b2 (hydroxy-delta-5-steroid dehydrogenase, 3 beta- and steroid delta-isomerase 2): ISO from ClinVar
